Organism: Rattus norvegicus
Source: Gene Ontology annotations
Aspect: cellular component
Evidence codes: IEA electronic annotation; ISO sequence orthology

Genes annotated directly (2):
- Denr (density regulated reinitiation and release factor): part of, IEA; ISO
- Mcts1 (MCTS1, re-initiation and release factor): part of, ISO

Further genes annotated to more specific terms (1):
- Rpl38 (ribosomal protein L38)

GO term: translation initiation complex
A ribonucleoprotein complex that contains a ribosome, mRNA, and initiator tRNA; the functional ribosome is at the AUG, with the methionyl/formyl-methionyl-tRNA positioned at the P site.
Identifier: GO:0070992
Parent terms: is a ribonucleoprotein complex; part of cytoplasm
Child terms with annotated genes: eukaryotic 80S initiation complex (1)
